Organism: Bos taurus
Source: Gene Ontology annotations
Aspect: molecular function
Evidence codes: IBA biological aspect of ancestor; IDA direct assay; IEA electronic annotation; ISS sequence or structural similarity

Genes annotated directly (11):
- CHRNA9 (cholinergic receptor nicotinic alpha 9 subunit): enables, IEA
- CHRNB1 (cholinergic receptor nicotinic beta 1 subunit): contributes to, IDA PMID:2423878; IBA | enables, IEA
- CHRND (cholinergic receptor nicotinic delta subunit): contributes to, IDA PMID:2423878; IBA; IEA | enables, IEA
- CHRNB3 (cholinergic receptor nicotinic beta 3 subunit): contributes to, IBA; IEA | enables, IEA
- CHRNA3 (cholinergic receptor nicotinic alpha 3 subunit): contributes to, IBA | enables, IEA; ISS
- CHRNA6 (cholinergic receptor nicotinic alpha 6 subunit): contributes to, IBA; IEA | enables, IEA
- CHRNA5 (cholinergic receptor nicotinic alpha 5 subunit): contributes to, IBA; IEA | enables, IEA
- CHRNA1 (cholinergic receptor nicotinic alpha 1 subunit): contributes to, IDA PMID:2423878; IBA | enables, IEA
- LOC112441549 (neuronal acetylcholine receptor subunit alpha-10): enables, IEA
- CHRNB2 (cholinergic receptor nicotinic beta 2 subunit): enables, IEA
- CHRNA7 (cholinergic receptor, nicotinic, alpha 7): enables, IEA; ISS | contributes to, IBA

Genes annotated directly: contributes to, IBA | enables, IEA (6):
- CHRNB4 (cholinergic receptor nicotinic beta 4 subunit)
- CHRNA10 (cholinergic receptor nicotinic alpha 10 subunit)
- CHRNA4 (cholinergic receptor nicotinic alpha 4 subunit)
- CHRNA2 (cholinergic receptor nicotinic alpha 2 subunit)
- CHRNE (cholinergic receptor nicotinic epsilon subunit)
- CHRNG (cholinergic receptor nicotinic gamma subunit)

GO term: acetylcholine-gated monoatomic cation-selective channel activity
Selectively enables the transmembrane transfer of a cation by a channel that opens upon binding acetylcholine.
Identifier: GO:0022848
Synonyms: acetylcholine-activated cation-selective channel activity; acetylcholine-gated cation channel activity; ionotropic acetylcholine receptor activity; nAChR; nicotinergic acetylcholine receptor activity; nicotinic acetylcholine-activated cation-selective channel activity
Parent terms: is a excitatory extracellular ligand-gated monoatomic ion channel activity; is a postsynaptic neurotransmitter receptor activity; is a ligand-gated monoatomic cation channel activity; is a transmitter-gated monoatomic ion channel activity involved in regulation of postsynaptic membrane potential
